Organism: Danio rerio
Source: Alliance of Genome Resources disease annotations
Evidence codes: IEA electronic annotation

Associated genes (8):
- col2a1b (collagen, type II, alpha 1b): implicated via orthology, IEA based on COL2A1 (Hsa)
- col2a1a (collagen, type II, alpha 1a): implicated via orthology, IEA based on COL2A1 (Hsa)
- si:ch211-226m16.2 (si:ch211-226m16.2): marker via orthology, IEA based on CHI3L1 (Hsa)
- ext1b (exostosin glycosyltransferase 1b): marker via orthology, IEA based on EXT1 (Hsa)
- fgfr3 (fibroblast growth factor receptor 3): marker via orthology, IEA based on Fgfr3 (Rno)
- ext1a (exostosin glycosyltransferase 1a): marker via orthology, IEA based on EXT1 (Hsa)
- mtor (mechanistic target of rapamycin kinase): implicated via orthology, IEA based on Mtor (Rno)
- taf15 (TAF15 RNA polymerase II, TATA box binding protein (TBP)-associated factor): implicated via orthology, IEA based on TAF15 (Hsa)

Further genes annotated to more specific terms (1):
nr4a3

Disease: chondrosarcoma
A bone sarcoma that has material basis in cells derived from transformed cells that produce cartilage.
Identifier: DOID:3371
Synonyms: cartilaginous cancer; chondrosarcoma of bone; chondrosarcomas; primary chondrosarcoma of the bone
Parent terms: is a bone sarcoma
Child terms with annotated genes: extraskeletal myxoid chondrosarcoma (1)
